# Stomach_Hofsli05_99genes_RegulatedbyEGF

Organism: Homo sapiens
Source: GeneSigDB
Tissue: Stomach
Study organism: Human
Platform: Custom cDNA Array
Source paper: PMID 15846300, SuppTable31

SUPPLEMENTAL TABLE III: GENES SIGNIFICANTLY1 REGULATED BY EGF 1Significantly (p £ 0.05) differentially expressed genes with a microarray ratio < 0.8 or > 1.25. - 2GeneBank accession number. – 3Microarray ratio (treated/untreated cells). – 4Number of observations of each gene (one measured spot = one observation; since each probe was printed twice on each array  one hybridization may give two observations for each gene). The data are based on samples from one biological experiment which was hybridized twice. 

Genes (96):
ACTN3, ACY1, ARID4A, ATF4, BDNF, BRF1, CAMP, CCL16, CCR1, CD164, CD58, CDH11, CDH6, CEACAM1, COL4A5, COPS5, CPA1, CPA3, CYCS, CYP2C8, CYP4A11, DPYD, DSP, ELF2, EPS15,
ERCC5, FABP3, FHL1, FNBP1L, GNRH1, GPX3, GSTA4, GSTT1, HCK, HDAC2, HMOX1, HOXD4, IFI35, IGSF3, IL2RB, IMPA2, INPP5A, IRAK1, JUND, LAMA5, LAMB2, LMO2, LMO7, LTBR, LY6E,
MAN2C1, MEIS2, MMP7, NEK1, NF2, NFE2L1, NFIL3, NFIX, NID2, PASK, PCCA, PFKM, PIM1, PLD1, PLD2, PNP, PNRC2, PPIG, PPY, PSMA1, RB1CC1, RBM6, RHCG, S100A2, SATB1,
SERPINB3, SLAMF1, SMAD7, SPINT2, SPOP, SRSF9, STAT4, SYK, TCERG1, TDG, TGFBR3, THOP1, TIMP3, TOR1A, TSPAN31, TYROBP, UBE2B, UBE2E1, VDAC1, VTCN1, ZNF83
